Organism: Homo sapiens
Source: Harmonizome dataset GO Biological Process Annotations 2025
Set type: biological process
Association: gene-biological process associations from curated gene annotations
Measurement: association by literature curation

Genes (15):
- SLCO3A1 (solute carrier organic anion transporter family member 3A1)
- SLCO5A1 (solute carrier organic anion transporter family member 5A1)
- SLCO6A1 (solute carrier organic anion transporter family member 6A1)
- SLCO2A1 (solute carrier organic anion transporter family member 2A1)
- SLCO1C1 (solute carrier organic anion transporter family member 1C1)
- SLCO4A1 (solute carrier organic anion transporter family member 4A1)
- SLCO2B1 (solute carrier organic anion transporter family member 2B1)
- SLCO1A2 (solute carrier organic anion transporter family member 1A2)
- SLCO1B3 (solute carrier organic anion transporter family member 1B3)
- SLCO1B1 (solute carrier organic anion transporter family member 1B1)
- SLC22A6 (solute carrier family 22 member 6)
- SLCO1B3-SLCO1B7 (SLCO1B3-SLCO1B7 readthrough)
- SLCO4C1 (solute carrier organic anion transporter family member 4C1)
- SLC75A1 (solute carrier family 75 member 1)
- SLC22A9 (solute carrier family 22 member 9)

Gene set: sodium-independent organic anion transport
The directed, sodium-independent, movement of organic anions into, out of or within a cell, or between cells, by means of some agent such as a transporter or pore. (Gene Ontology, GO_0043252)
Link: http://amigo.geneontology.org/amigo/term/GO:0043252
